Set: NPL3
Species: Saccharomyces cerevisiae
Database: YeastEnrichr library PPI Hubs BioGRID 2018
Set type: interaction partners of the named gene

Genes (152):
PUB1, RPO21, RAT1, SUB2, HHF2, GIS2, MUD1, RVB2, NMD3, MTR10, ASH1, HEK2, RDN58-2, PHO85, CDC5, CHD1, SNU56, RPB3, MPT5, HRB1, KEL3, RPN11, MMS22, GAR1, PAB1,
NPL3, NOP58, PCL1, RDN37-2, CBC2, MRT4, NAM7, HRP1, NAB3, THO2, RDN58-1, MAK21, URN1, CTK3, RPB5, XRN1, DHH1, NUP116, LGE1, CTR9, LSM4, SCP160, NRD1, RRP6, SAM50,
CTK1, WWM1, SSB2, PRP40, RRP17, LUC7, SNP1, HOT1, RRP5, RPL16A, SBA1, SPT5, CTK2, ENT3, RPL25, SSB1, STO1, GLC7, TIF4631, TMA108, UBC, CYC8, PEP1, PUF6, NAM8,
HTB2, CWC21, SPN1, BRE1, MLP2, TOM1, SPT6, NOP6, ARX1, LEA1, KOG1, RPC82, RPB4, MLP1, SGV1, CDC40, MTR4, ENT5, SNU71, YHC1, AIR1, SRP1, PRP42, RML2, MEX67,
TMA46, MSL5, CSE4, SSE1, DBP2, THP2, DED1, SBP1, NUP60, YGR054W, GCN5, RSP5, HHF1, SNT1, RDN25-2, NAB2, MAG2, SPT16, HMT1, RVB1, SKY1, SAC3, RPS2, RDN25-1, RPB2,
HRK1, SRO9, HSP82, GBP2, DSN1, PRP19, BUR2, UBP10, TIF4632, CKA1, AUS1, AIM4, YRA1, LSM1, MUD2, AIR2, SRPK1, RIX1, RDN37-1, SMY2, SGN1, RPL10, SSA1, PRP43, NSR1,
HTB1, SWD2
